# D-glucose binding

Organism: Pseudomonas aeruginosa PAO1
Source: Gene Ontology annotations
Aspect: molecular function
Evidence codes: IEA electronic annotation

Binding to D-enantiomers of glucose.

Genes annotated directly (1):
- glk (glucokinase): enables, IEA

Identifier: GO:0005536
Parent terms: is a monosaccharide binding
